immunodeficiency 48
Drosophila melanogaster, Alliance of Genome Resources disease annotations

A T cell deficiency characterized by a selective T cell defect where circulating T cells exclusively express CD4, CD3, and T-cell receptor-alpha/beta and not CD8 on their surfaces that has material basis in homozygous or compound heterozygous mutation in the ZAP70 gene on chromosome 2q11.2.

Identifier: DOID:0111943
Synonyms: combined immunodeficiency due to ZAP70 deficiency; IMD48; selective T-cell defect; STCD; ZAP70-related SCID; ZAP70-related severe combined immunodeficiency
Parent terms: is a autosomal recessive disease; is a T cell deficiency; is a severe combined immunodeficiency
Evidence codes: IEA electronic annotation

Associated genes (1):
- Shark (SH2 ankyrin repeat kinase): implicated via orthology, IEA based on ZAP70 (Hsa)
